Organism: Homo sapiens
Source: Enrichr library Orphanet Augmented 2021
Set type: genes associated with a disease
Resource: http://www.orphadata.org/

Genes (102):
RAPH1, ADGRL2, WDFY3, CHST3, FSTL1, ARHGEF17, SH3BP4, UACA, CC2D2A, YAP1, KCTD3, ENAH, ADAMTS9, MAGI1, SMARCA1, RASSF8, DCBLD2, FAM114A1, RASAL2, PTPN21, PLEKHA5, LIMCH1, CD276, PKHD1, COL4A1,
EGFR, UGGT2, PARVA, DZIP1, RNF217, DENND2B, TTC23, STARD13, RBFOX2, PLOD2, LRIG3, DOCK1, ADCY6, PARD3B, FARP1, PTGR1, RND3, LAMB1, CCN1, TOM1L1, NAV2, AMOTL2, CTNND1, NCKAP1, FAT4,
ARHGAP29, ITGAV, PLS3, SH3PXD2B, COL4A2, CDC42BPA, DST, DDAH1, TJP1, RHOBTB1, SHROOM3, SEPTIN10, LIFR, KIRREL1, ZNF214, CALD1, WWC2, ANTXR1, ALDH7A1, UNC13B, LRP6, SH3D19, LAMB2, FKBP9, CTTNBP2NL,
ASAP2, MID1, TEAD1, COL12A1, LGR4, MYO1B, OBSL1, TANC1, PTPRG, PTPRF, MPDZ, ZNF112, ITSN1, FERMT2, COL27A1, AFAP1L1, LAMC1, FIGN, FNBP1L, FN1, GNG12, FZD4, PROS1, RAI14, FAT1,
DZIP1L, BICC1

Set: Autosomal recessive polycystic kidney disease ORPHA:731
